Organism: Homo sapiens
Source: Harmonizome dataset DisGeNET Gene-Disease Associations
Set type: disease
Association: gene-disease associations curated from genetic association studies
Measurement: genetic association by data aggregation from genome-wide association and other genetic association studies

Genes (8):
- ATF6 (activating transcription factor 6)
- PRDX2 (peroxiredoxin 2)
- PRNP (prion protein (Kanno blood group))
- CARD14 (caspase recruitment domain family member 14)
- ADAM10 (ADAM metallopeptidase domain 10)
- C4BPA (complement component 4 binding protein alpha)
- SOD1 (superoxide dismutase 1)
- ABCB6 (ATP binding cassette subfamily B member 6 (LAN blood group))

Gene set: Scrapie
Link: https://www.disgenet.org/browser/0/1/0/C0036457
